Buchnera aphidicola (Thelaxes suberi): curated Gene Ontology annotations
Source: UniProt-GOA
Evidence codes: ISS sequence or structural similarity

2-isopropylmalate synthase activity (molecular function, GO:0003852)
- leuA (2-isopropylmalate synthase): enables, ISS

cytoplasm (cellular component, GO:0005737)
- leuA: located in, ISS
